Organism: Homo sapiens
Source: Enrichr library PFOCR Pathways 2023
Set type: genes read from a pathway figure of a published paper
Resource: https://pfocr.wikipathways.org/

Genes (9):
AKT2, INPP4B, FGFR2, PIK3R1, PTPN12, MET, PTEN, AKT1, PIK3CA

Gene list: PMC6366304 F1
Study: PMC6366304
